rno04350 TGF beta signaling pathway
Rattus norvegicus, miEAA, miRWalk Pathways mature

microRNAs (14):
- rno-let-7a-5p
- rno-miR-130a-3p
- rno-miR-146a-5p
- rno-miR-18a-5p
- rno-miR-23b-3p
- rno-miR-290
- rno-miR-29a-3p
- rno-miR-30a-5p
- rno-miR-30b-5p
- rno-miR-30c-5p
- rno-miR-30e-5p
- rno-miR-34a-5p
- rno-miR-382-5p
- rno-miR-494-3p
